# ZNF488 (zinc finger protein 488)

Organism: Homo sapiens
Source: ChEA3 tissue library, cervix
Content: genes co-expressed with the factor in samples of this tissue

Co-expressed genes (300):
S100A3 RP11-309L24.6 HOXB9 SAP130 AURKC RP11-726G23.12 H1-1 GORASP2 PBX2 GMPPA KCNIP3 AMMECR1LP1 PHC1P1 PIGCP1 PDE1C ANO7 ST8SIA3 SNX18P7 COX5BP2 RP11-240B13.2 CMTM1 UBQLN1 CAB39P1 RP4-592A1.2 TBX20
ATP5MC1P6 FCF1P4 RACGAP1 SLCO2A1 AVPR2 DDI2 RP11-302M6.4 DLL3 RP11-438J1.1 RP11-62J1.3 RMI2 BLMH RP13-685P2.7 UBE2E1 HDAC1P2 OCLM MYOCD IGKV1OR2-108 TNPO3 PIP5K1A RP11-512F24.1 MINDY4 RP3-497J21.1 MROH5 DAMA-236L13.20
AC013410.2 RP11-831F12.3 MED1 GATA1 MAPK3 TEX38 AC013410.1 IKZF4 MIPEPP1 RP11-927P21.12 DUX4 EIF4HP1 GABRB2 ANP32CP RP11-603J24.9 RAP1AP RP4-730K3.3 PRPS1P2 SERBP1P4 HSFX2 NBPF2P MORF4L1P1 RP3-407E4.3 AC006987.4 MYO16
RP11-460B17.1 AIG1P1 RP11-927P21.6 NLRP6 DADB-127H9.10 ZCCHC2 OR5BH1P RAC1P7 RP5-874C20.7 AC005351.1 ANGPTL8 GGT8P NUTM2HP RP11-427P5.3 WFDC12 CTC-493P15.2 BANF1P1 RP11-214K3.5 RPEL1 TPM3P1 RP4-612C19.2 AC005033.6 ZNF29P CHCHD4P3 AC016909.2
MYL6P2 RP11-667M19.5 KRT8P4 ATP5MFP6 GTF3AP1 RP5-1073F15.1 NOP9 MTND4LP9 COX6CP10 SNRPGP3 COX7A2P1 FABP5P15 PHB1P2 RP11-692E14.1 RP4-581O6.1 MYBPH AC013286.1 H3P26 AC079741.2 GTF2IP9 ACTG1P18 B4GALNT1 TCF20 ZSCAN5DP RP11-57B24.2
AC114812.9 PHF5AP1 RP11-764I5.1 SEPTIN7P1 AC131056.6 RP11-382D8.3 RP11-797H7.1 METTL27 RP11-255A11.4 RP11-478C1.8 RP11-356O22.4 RP11-109M19.4 ALG3P1 RP11-624D20.1 RLIMP2 DMRTC1 COX6B1P5 OR6W1P RP3-406A7.5 RP11-81B10.2 DPRXP3 ATP6V0CP2 RP11-92C4.4 AC010132.11 DRC11
RP3-348I23.3 RPS20P33 FOSL1P1 SLC35F3 DMRTC1B NUTM1 RP11-731C17.1 MRPL35P1 RP11-174O3.3 PDCD2L AC114755.4 CTD-2207O23.12 MTATP6P24 RP11-241J12.1 DRP2 RP11-95P9.1 RP11-329A14.2 RP11-95J11.1 AC083862.6 KRT17P7 SLC41A1 RPS3P2 INSRR NUMBL KRT86
AC127070.1 RP11-63A23.2 EEF1E1-BLOC1S5 RHBDL3 RCVRN COPG2 CTD-2339M3.1 AC007312.3 TTC23L DHX33 CTD-2228K2.2 PNMA5 HIPK2 AC010878.3 DNAI2 CLDN6 MTCO3P2 AADACL3 CTC-830E23.1 TAF5L CYCSP11 H2AZP4 TRAJ30 COX7CP1 RPS2P41
RANP9 SMG7 SPINK13 TBCAP2 RP11-641C17.1 RP11-457I16.4 GID4 AK2 SYCP2L RP11-266L9.6 RP11-46A10.6 CHIAP2 MARK2P9 TSSK3 TGM4 MTPN COLEC10 RP11-504G3.4 CBX3P5 NUCKS1 RP11-206F17.2 ZNF664 LDHAL6FP HNRNPH1P1 RP4-758J24.4
RP11-410C4.2 OR7E155P RCC2 CBLN3 LINGO2 GAREM1 POTED PIK3C2B KLF13 FSTL4 KDELR2 RP11-9M16.3 SPDYE21 BX072566.1 C1orf146 WNK1 TMEM72 AKR1C7P CCT7P1 PPIAP30 COPS7A ARHGAP35 AC023271.1 EIF4BP5 DCLRE1B
ELFN2 ZSWIM5 RP11-95I19.2 RP11-8L18.2 DYNLL1P3 SSX4 SSX4B UBE2CP1 SELENOV C1orf198 RPRD2 RP11-65E22.2 RP11-572M11.2 TMPRSS6 RP11-20I20.1 CHTF8 TMTC2 SUFU NCAPH CSRP2 NACAD RP11-328C8.2 MTCYBP14 RP11-43P8.2 RBMS1P1
GOLM2P1 HRCT1 ARK2C WASF2 COX5BP1 PLCZ1 RP11-101O6.2 PHB1P21 TNMD FOXO3B OCM RP11-629O1.3 CAPNS1 MORF4L1P7 MARK3P3 SPRING1 RP11-12J10.3 RP11-1060J15.3 CHODL COQ10BP2 TAS2R40 MTND1P36 YPEL5P2 OR52J1P MFSD1P1
